microRNA set: Polycystic Kidney Autosomal Dominant
Species: Rattus norvegicus
Database: miEAA, miRWalk Diseases mature

microRNAs (30):
- rno-miR-21-5p
- rno-miR-380-5p
- rno-miR-7a-5p
- rno-miR-30a-5p
- rno-miR-147
- rno-miR-146b-5p
- rno-miR-99a-5p
- rno-miR-216a-5p
- rno-miR-34b-5p
- rno-miR-346
- rno-miR-379-5p
- rno-miR-128-1-5p
- rno-miR-448-5p
- rno-miR-20a-5p
- rno-miR-203a-5p
- rno-miR-96-5p
- rno-miR-126a-5p
- rno-miR-132-5p
- rno-miR-196a-5p
- rno-miR-34a-5p
- rno-miR-199a-5p
- rno-miR-31a-5p
- rno-miR-335
- rno-miR-7b
- rno-miR-136-5p
- rno-miR-181b-5p
- rno-miR-377-5p
- rno-miR-217-5p
- rno-miR-214-5p
- rno-miR-503-5p
